Disease: bicuspid aortic valve disease
Species: Xenopus laevis
Database: Alliance of Genome Resources disease annotations
Description: An aortic valve disease that is characterized by the presence of abnormal two-leaflet aortic valve in at least 2 first-degree relatives.
Identifier: DOID:0080332
Synonyms: BAV; bicuspid aortic valve; familial bicuspid aortic valve
Parent terms: is a aortic valve disease
Child terms with annotated genes: aortic valve disease 1 (4); aortic valve disease 2 (9); aortic valve disease 3 (2)
Evidence codes: IEA electronic annotation

Associated genes (2):
- gata5.L (GATA binding protein 5 L homeolog): implicated via orthology, IEA based on GATA5 (Hsa)
- gata5.S (GATA binding protein 5 S homeolog): implicated via orthology, IEA based on GATA5 (Hsa)

Further genes annotated to more specific terms (15):
fto.L il6.L il6.S lmna.L lmna.S mmp2.S nkx2-5.L nkx2-5.S notch1.L notch1.S robo4.L robo4.S smad6.2.L smad6.L smad6.S
